Organism: Gallus gallus
Source: Gene Ontology annotations
Aspect: biological process
Evidence codes: IEA electronic annotation; TAS traceable author statement

Genes annotated directly (1):
- TTR (transthyretin): involved in, TAS PMID:18752654

Genes annotated directly: involved in, IEA (5):
- SLC7A5 (solute carrier family 7 member 5)
- TUBB1 (tubulin beta 1 class VI)
- SLCO1C1 (solute carrier organic anion transporter family member 1C1)
- SLCO4A1 (solute carrier organic anion transporter family member 4A1)
- CRYM (crystallin mu)

GO term: thyroid hormone transport
The directed movement of thyroid hormone into, out of or within a cell, or between cells, by means of some agent such as a transporter or pore.
Identifier: GO:0070327
Parent terms: is a hormone transport
